abnormal intestine development
Mus musculus, Mouse Genome Informatics, Mammalian Phenotype annotations of single-gene genotypes

abnormal formation of the digestive tube passing from the stomach to the anus

Identifier: MP:0010158
Parent terms: is a abnormal intestine morphology; is a abnormal digestive system development
Child terms with annotated genes: delayed intestine development (5); abnormal enterocyte differentiation (1); intraembryonal intestine elongation (3)

Genes whose perturbation gives this phenotype (3):
- Cep135 (centrosomal protein 135): Cep135<em2Mama>/Cep135<em2Mama> PMID:34237032
- Lgr4 (leucine-rich repeat-containing G protein-coupled receptor 4): Lgr4<tm1.1(cre/ERT2)Npa>/Lgr4<tm1.1(cre/ERT2)Npa> PMID:24680895
- Cplane1 (ciliogenesis and planar polarity effector 1): Cplane1<b2b012Clo>/Cplane1<b2b012Clo> PMID:25877302

Further genes annotated to more specific terms (9):
- Pex5 (peroxisomal biogenesis factor 5)
- Igf2bp1 (insulin-like growth factor 2 mRNA binding protein 1)
- Ercc5 (excision repair cross-complementing rodent repair deficiency, complementation group 5)
- Nkx2-3 (NK2 homeobox 3)
- Foxl1 (forkhead box L1)
- Nsun2 (NOL1/NOP2/Sun domain family member 2)
- Setd5 (SET domain containing 5)
- Psph (phosphoserine phosphatase)
- Tlr4 (toll-like receptor 4)
